# I-3 (Inhibitor-3)

Organism: Drosophila melanogaster
Source: TFLink, small- and large-scale evidence

Targets (67):
- ATPsynCF6 (ATP synthase, coupling factor 6)
- bbg (big bang)
- bbg-RC
- blow (blown fuse)
- blow-RA
- blow-RB
- Brf (Brf RNA polymerase III subunit)
- CenG1A (Centaurin gamma 1A)
- CG12118 (uncharacterized protein)
- CG14968 (uncharacterized protein)
- CG1635 (uncharacterized protein)
- CG1888 (uncharacterized protein)
- CG34126 (uncharacterized protein)
- CG34126-RB
- CG42775-RA
- CG5757 (uncharacterized protein)
- CG6891 (uncharacterized protein)
- CG7220 (uncharacterized protein)
- CG7330 (uncharacterized protein)
- CG8067 (uncharacterized protein)
- CG8079 (uncharacterized protein)
- CG8892 (uncharacterized protein)
- CHMP2B (Charged multivesicular body protein 2b)
- chn (charlatan)
- Ctf4 (Chromosome transmission fidelity 4)
- Cyp6u1 (Cytochrome P450 6u1)
- Dic1 (Dicarboxylate carrier 1)
- did (diminished discs)
- Dpit47 (DNA polymerase interacting tpr containing protein of 47kD)
- Duox (Dual oxidase)
- Elp6 (Elongator complex protein 6)
- Fhos (Formin homology 2 domain containing)
- gammaTub23C (gamma-Tubulin at 23C)
- Gcn5 (Gcn5 acetyltransferase)
- GstT4 (Glutathione S transferase T4)
- HmgZ (HMG protein Z)
- l(1)G0320 (lethal (1) G0320)
- Lpin (Lipin)
- mRpL41 (mitochondrial ribosomal protein L41)
- mRpS23 (mitochondrial ribosomal protein S23)
- Msr-110 (Msr-110)
- Msr-110-RC
- Myd88 (Myd88)
- PAN3 (Poly(A) specific ribonuclease subunit PAN3)
- papi (papi)
- PIG-K (Phosphatidylinositol glycan anchor biosynthesis class K)
- pre-mod(mdg4)-AB (pre-mod(mdg4)-AB)
- pre-mod(mdg4)-AD (pre-mod(mdg4)-AD)
- pre-mod(mdg4)-AE (pre-mod(mdg4)-AE)
- pre-mod(mdg4)-C (pre-mod(mdg4)-C)
- pre-mod(mdg4)-E (pre-mod(mdg4)-E)
- pre-mod(mdg4)-U (pre-mod(mdg4)-U)
- pre-mod(mdg4)-V (pre-mod(mdg4)-V)
- pre-mod(mdg4)-W (pre-mod(mdg4)-W)
- pre-mod(mdg4)-X (pre-mod(mdg4)-X)
- pre-mod(mdg4)-Y (pre-mod(mdg4)-Y)
- RpS28b (Ribosomal protein S28b)
- Rrp1 (Recombination repair protein 1)
- sds22 (sds22)
- Sox102F (Sox102F)
- speck (speck)
- spri (sprint)
- Tcs5 (Threonyl-carbamoyl synthesis 5)
- twz (tiwaz)
- Ufsp1 (UFM1 specific peptidase 1)
- ver (verrocchio)
- ZnT63C (Zinc transporter 63C)
